Organism: Mus musculus
Source: Gene Ontology annotations
Aspect: biological process
Evidence codes: IDA direct assay; IEA electronic annotation; ISO sequence orthology

Genes annotated directly (1):
- Tpcn2 (two pore segment channel 2): involved in, IDA PMID:27231233; IEA; ISO

Further genes annotated to more specific terms (1):
Ihh

GO term: negative regulation of developmental pigmentation
Any process that decreases the frequency, rate or extent of the developmental process that results in the deposition of coloring matter in an organism.
Identifier: GO:0048086
Synonyms: down regulation of developmental pigmentation; down-regulation of developmental pigmentation; downregulation of developmental pigmentation
Parent terms: is a regulation of developmental pigmentation; is a negative regulation of biological process
Regulates: negatively regulates developmental pigmentation
Child terms with annotated genes: negative regulation of eye pigmentation (1)
